Relations of Homo sapiens RIT1 in MSigDB transcription factor motif sets, through Pathway Commons

RIT1 has its expression controlled by BACH2; FOXO4; IRF1; JUN; LEF1; NF1; NFE2; NFE2L1; POU2F1; POU3F2; REPIN1; TBP; TFAP4.